Organism: Homo sapiens
Source: CellMarker 2.0
Tissue: Peritoneal fluid
Condition: normal

Marker genes (1):
- CD38 (CD38 molecule): experiment (PMID 31907005)

Cell type: Activated cell, Peritoneal fluid
Papers: Mass cytometry analysis reveals a distinct immune environment in peritoneal fluid in endometriosis: a characterisation study. BMC medicine 2020 (PMID 31907005)
